# PMC4162962-12864 2014 6433 MOESM6 ESM.xls-Up-Regulated-Table S6 Differentially Expressed Genes Between Oocytes And The 2-Cell Embryos

Organism: Homo sapiens
Source: Enrichr library Rummagene signatures
Set type: gene sets mined from supplementary tables of open-access papers
Resource: https://rummagene.com/

Labelled up (137):
AADAT, ADAM17, ALDH1A1, ALG1, ALG1L2, ALKBH5, ANKRD13A, ANXA5, ARF1, ARHGEF26, ATP6V0E1, BASP1, BNC2, BRPF3, CCT2, CD72, CDK8, CFB, CFL2, CKAP2L, CNOT1, CORO6, CPSF2, CREB3, CREBBP,
CSNK1D, DDX55, DERL2, DGKI, DNASE1, DNTTIP2, DOP1A, DUS1L, ECHS1, EFHC1, EIF3A, ELL, ELMO2, EPB41L3, EPHX1, ERCC1, EXOC3, FBRSL1, FGF1, FLOT1, FTH1, FUT8, GAS7, GDI2, GIT2,
GMPS, GNL2, GYG1, HELB, ITSN2, KIF2A, LDHA, LHFPL3, LOXL3, LSM2, MAGI3, MAP2K4, MAPKAPK2, MAU2, MDM2, MFN2, MPP7, MTREX, MVP, MYO5B, NANOS1, NAPEPLD, NBEA, NLRP1, NOTO,
NXN, OGFOD2, OLA1, OSBPL2, PDE6D, PDF, PHC1, PHKA2, PLK1, POLR1E, POLR3C, PRDX2, PRICKLE3, R3HDM1, RAB8A, RFC5, RIOK1, RPL12, RPL17, RYR1, SEC14L1, SEC24B, SENP1, SH3D19, SKIC8,
SLC10A4, SLC17A1, SLC23A1, SLC37A3, SLF2, SMARCAL1, SMARCC2, SMURF2, SNX19, SPTAN1, STIP1, SUN5, SYN1, SYTL3, TAF11, TATDN2, TBC1D8, TLCD1, TMBIM6, TMEM220, TOMM70, TRAPPC8, TSPYL1, TSPYL6, TTC1,
TTC19, TTLL9, TUBA1B, VPS37A, VPS4A, WNT5A, WSB2, XPA, XPO6, ZNF2, ZNF583, ZNF641

Study: PMC4162962
